# GDP-L-fucose metabolic process

Organism: Canis lupus familiaris
Source: Gene Ontology annotations
Aspect: biological process
Evidence codes: IEA electronic annotation; ISS sequence or structural similarity

The chemical reactions and pathways involving GDP-L-fucose, a substance composed of L-fucose in glycosidic linkage with guanosine diphosphate.

Genes annotated directly (1):
- FUT8 (fucosyltransferase 8): involved in, IEA; ISS

Further genes annotated to more specific terms (5):
FCSK, FPGT, GFUS, GMDS, SLC35C1

Identifier: GO:0046368
Synonyms: GDP-L-fucose metabolism
Parent terms: is a nucleotide-sugar metabolic process
Child terms with annotated genes: GDP-L-fucose biosynthetic process (5)
